Rad51B-Rad51C-Rad51D-XRCC2 complex (GO:0033063)
Homo sapiens, miEAA, GO Annotations indirect mature

microRNAs (96):
- hsa-miR-100-5p
- hsa-miR-124-3p
- hsa-miR-1250-3p
- hsa-miR-1273h-5p
- hsa-miR-1285-3p
- hsa-miR-1304-3p
- hsa-miR-1306-5p
- hsa-miR-1343-3p
- hsa-miR-1470
- hsa-miR-149-3p
- hsa-miR-15a-5p
- hsa-miR-16-5p
- hsa-miR-186-5p
- hsa-miR-2053
- hsa-miR-212-5p
- hsa-miR-23a-5p
- hsa-miR-23b-5p
- hsa-miR-24-3p
- hsa-miR-26b-5p
- hsa-miR-302c-3p
- hsa-miR-302c-5p
- hsa-miR-30b-3p
- hsa-miR-3117-3p
- hsa-miR-3133
- hsa-miR-3169
- hsa-miR-3187-3p
- hsa-miR-3187-5p
- hsa-miR-3189-3p
- hsa-miR-324-5p
- hsa-miR-338-3p
- hsa-miR-3686
- hsa-miR-3689a-3p
- hsa-miR-3689b-3p
- hsa-miR-3689c
- hsa-miR-4282
- hsa-miR-4284
- hsa-miR-4435
- hsa-miR-4469
- hsa-miR-4496
- hsa-miR-4506
- hsa-miR-4667-3p
- hsa-miR-4668-5p
- hsa-miR-4701-5p
- hsa-miR-4728-5p
- hsa-miR-4757-5p
- hsa-miR-4759
- hsa-miR-4772-3p
- hsa-miR-4778-5p
- hsa-miR-484
- hsa-miR-495-3p
- hsa-miR-508-5p
- hsa-miR-509-3p
- hsa-miR-5189-5p
- hsa-miR-520f-3p
- hsa-miR-548s
- hsa-miR-550b-2-5p
- hsa-miR-5571-3p
- hsa-miR-5582-3p
- hsa-miR-5587-5p
- hsa-miR-5688
- hsa-miR-569
- hsa-miR-588
- hsa-miR-612
- hsa-miR-615-3p
- hsa-miR-636
- hsa-miR-6512-3p
- hsa-miR-660-3p
- hsa-miR-661
- hsa-miR-6720-5p
- hsa-miR-6742-3p
- hsa-miR-6744-3p
- hsa-miR-6749-3p
- hsa-miR-6752-3p
- hsa-miR-6778-3p
- hsa-miR-6779-5p
- hsa-miR-6780a-5p
- hsa-miR-6783-3p
- hsa-miR-6785-5p
- hsa-miR-6799-5p
- hsa-miR-6849-3p
- hsa-miR-6852-5p
- hsa-miR-6860
- hsa-miR-6871-5p
- hsa-miR-6878-3p
- hsa-miR-6883-5p
- hsa-miR-6890-3p
- hsa-miR-7-1-3p
- hsa-miR-7-2-3p
- hsa-miR-7-5p
- hsa-miR-7106-5p
- hsa-miR-766-3p
- hsa-miR-766-5p
- hsa-miR-769-5p
- hsa-miR-8083
- hsa-miR-939-3p
- hsa-miR-99a-5p
